MPP2 (Homo sapiens): relations recorded in curated interaction databases

MPP2 interacts with ABLIM1 (IntAct/BioGRID) [PMID 28514442, 33961781]; ARMC12 (BioGRID) [PMID 33961781]; ARMC8 (IntAct/BioGRID) [PMID 28514442, 33961781]; CCT8L2 (BioGRID) [PMID 33961781]; CDA (IntAct/BioGRID) [PMID 28514442, 33961781]; CDC5L (IntAct/BioGRID) [PMID 20467437]; CEBPA (BioGRID) [PMID 18239623]; CFTR (IntAct) [PMID 36012204]; CNTNAP2 (BioGRID) [PMID 28533267]; CSNK2B (IntAct/BioGRID) [PMID 21900206]; CUL1 (IntAct/BioGRID) [PMID 21145461]; CYP2S1 (IntAct/BioGRID) [PMID 28514442]; DLG1 (IntAct/BioGRID/HPRD) [PMID 12351654, 28514442, 33961781]; ERBIN (BioGRID) [PMID 15123239]; GABARAP (IntAct) [PMID 20562859]; GABARAPL2 (IntAct) [PMID 20562859]; GID4 (IntAct/BioGRID) [PMID 28514442, 33961781]; HAGHL (IntAct) [PMID 28514442]; HSCB (IntAct/BioGRID) [PMID 28380382]; ISOC2 (IntAct/BioGRID) [PMID 28514442, 33961781]; LIN7A (IntAct/BioGRID) [PMID 24366813, 25416956, 28514442, 31515488, 32296183, 33961781]; LIN7B (IntAct/BioGRID) [PMID 28514442, 32296183, 33961781]; LIN7C (IntAct/BioGRID) [PMID 26186194, 28514442, 32296183, 33961781]; MAGEA9 (BioGRID) [PMID 33961781]; MAGEA9B (BioGRID) [PMID 33961781].
MPP2 interacts with MAPK1 (BioGRID) [PMID 33961781]; MAPT (IntAct) [PMID 35063084]; METTL14 (BioGRID) [PMID 36597993]; MMAB (BioGRID) [PMID 33961781]; MTPN (BioGRID) [PMID 33961781]; NF2 (BioGRID) [PMID 26549023]; NGB (IntAct/BioGRID) [PMID 28514442, 33961781]; PALS2 (IntAct/BioGRID) [PMID 28514442, 33961781]; PLK1 (IntAct/BioGRID) [PMID 21900206]; PRKN (BioGRID) [PMID 35256949]; PRNP (BioGRID) [PMID 36543142]; PTGES3 (BioGRID) [PMID 33961781]; QKI (BioGRID) [PMID 33961781]; SLC20A1 (IntAct/BioGRID) [PMID 28514442, 33961781]; SRC (BioGRID) [PMID 19665017]; THRSP (BioGRID) [PMID 33961781]; TRIM67 (BioGRID) [PMID 36215168]; TUBB8 (BioGRID) [PMID 33961781]; ZER1 (IntAct/BioGRID) [PMID 28514442, 33961781].